# LINC01260 (long intergenic non-protein coding RNA 1260)

Organism: Homo sapiens
Source: LncTarD

Negatively regulated targets (1):
- CARD11 (caspase recruitment domain family member 11): Spinal cord glioma, transcriptional regulation, cell proliferation(-);cell migration(-);cell invasion(-);NF-kB signaling pathway(-); PMID 30071522
